Huntington's Disease_CNS - Brain - Striatum (MMHCC)_GSE9857
Homo sapiens, Harmonizome dataset GEO Signatures of Differentially Expressed Genes for Diseases

Study: GSE9857
Link: http://www.ncbi.nlm.nih.gov/geo/query/acc.cgi?acc=GSE9857
Set type: disease perturbation
Association: gene-disease associations by differential expression of gene following disease perturbation
Measurement: gene expression by microarray

Increased expression (300):
AKR1A1 NFYC EID1 SS18 TGS1 MRFAP1 XPOT TRIP11 NDUFS1 ATG4B GPRASP1 ATP5F1C GRN BUB3 CBX1 HEXIM1 UBE2D2 PPP2R1A L3MBTL3 PRKRA IFTAP FSIP1 ANAPC2 NCOR1 SMOC1
NEK7 UBE2L3 TCEAL6 FLCN CZIB CITED2 ATP5MC3 EDEM3 GTF3C6 MARCHF7 MKLN1 IFI16 MED20 VPS13C SUMO3 DCAF5 ROCK1 AHCTF1 PHLPP2 EIF2S2 TXNDC15 MAPK8IP2 RABEPK PTPDC1 BSCL2
VBP1 USP13 AP1M1 FAM53C FGD4 TMTC3 SFMBT2 SSRP1 ERLEC1 ATL3 NDUFAB1 MTFMT POGLUT1 ELK3 APMAP EIF2AK1 RBBP5 TPX2 ATXN10 RPA1 WASHC5 PRKAR2A CDC25A PKM ZNF316
TTC33 ETFDH SUZ12 VEZF1 MAGEE1 ARHGEF6 RNF216 PPM1G TEX9 SHMT2 INSYN2B MCM9 PKD2 SLC35B1 SNX4 YWHAE AFG2A SNX16 CENPL NICN1 ACP2 WRN RACGAP1 ATAD5 ZNF287
PSMF1 SSR4 JTB PGD LPP MCM6 C6orf62 SNRNP48 ZNF251 ALDH18A1 ANAPC5 TRMT2B LCP1 ADGRL2 POLR3A PRKDC CDAN1 TNS3 USPL1 SLC22A17 TCEAL9 POLR1F FBN1 STK36 PLOD3
MATCAP1 CKAP5 SPDYA STIMATE-MUSTN1 EHBP1 TRIM24 QSOX2 CLCC1 SAV1 LMAN2 PARP12 BEX3 HSPD1 MSRB3 CCT3 ZNF292 LRCH1 NCBP1 POT1 CMAS ACADVL RNF187 LIMK2 ATP6V0C RPUSD2
TRUB2 TRNAU1AP SHARPIN ARID5B NCOA1 GNG3 PLXNB3 PGRMC1 CAPS2 HTRA2 CLEC4E ZMAT1 DYNC2H1 RNF25 WDR43 ZC3HAV1 BPNT2 SPATS2L CHIT1 BFSP1 NDN RNF170 GLRA2 MBLAC2 ZNF250
CBX4 E2F2 WASF2 ADH5 SS18L1 UGT2B10 NGLY1 FARSA NAP1L2 FAHD2B CYB5R1 CEP55 EIF3E TRAPPC9 ATXN7L1 LRRC40 GAPVD1 FIGN TMX1 C17orf100 ZSWIM3 UPF3A ARMC5 EXOC8 ALDH3A2
BLTP3B MNT RDX SUFU PCDH19 RPIA ADAM9 AARS1 CXXC4 ANTKMT CCDC22 PGF MTF1 HCFC1R1 NFATC3 TNRC6A USP11 LIPH ATAD2B PCDHB11 FAF1 TSC22D2 RNPEP AIFM1 THAP4
MRPL39 CACFD1 CCT7 SACM1L MTMR9 BRMS1L EMC2 GRB2 DPYD IMPDH2 ARHGAP11A ACAD9 RMI1 ECE2 ARPC5 CTBP1 CIMIP6 FBXO44 CYC1 TMEM80 REEP4 MRPS17 TMEM87B CNOT4 B4GALT6
BTC KDM5C SRSF11 ZNF274 ERCC3 EIF4G2 MRI1 DCAKD PCM1 NUCB1 KIF26B SEMA3D CCDC77 TMEM117 ENPP1 TBX20 RUMY1 COPS3 KLHL12 CEP350 ASB7 RAD51AP1 CTU2 NCSTN ZMYND11
SUMO1 ZNF207 NCAPH KDELR1 PAPOLB MGARP EFL1 GOT2 CENPP EHMT1 PRPF6 PSMD1 PSME2 TCERG1 CTXN2 ABHD14B QRSL1 PHF1 PPP4R3A SPPL3 TMUB2 TNRC6B LPIN1 GAA OLA1

Decreased expression (300):
KCNH3, ATP2B1, HLF, TTYH1, MGAT4B, DYM, PRADC1, SEC14L1, GRM1, GAS2L1, DEK, HEY1, NAPA, DDIT4L, CLU, USP28, RGS14, MRAS, SLC68A1, DIPK1A, TTL, ERF, MYH7B, ADCY5, PIM1,
PITPNM3, CLPTM1, ACSM2A, DMC1, SLC25A37, GADD45G, ITGA9, LYNX1, ARPP19, SDR39U1, TMCO5A, PTGFR, COPS7B, HRH3, LDHD, HECW2, RAB3D, CSN2, CLTB, RPS6KA4, IFNG, KIAA0040, GXYLT2, KDM3A, ZBTB25,
SNTG2, TBC1D10A, STAU2, CD8A, EDARADD, SLC9A5, GSG1L, RPRML, ADCK2, LMO2, PAX7, TMEM121B, GADD45B, SH3BGRL3, OPN3, NTM, PCP4, RTN4RL1, RCSD1, HTRA1, SOCS7, PELI2, IER5L, HS3ST4, C22orf15,
CCR9, RASGEF1C, ACO2, PRKCZ, ST3GAL5, SEPTIN5, FBLN5, AMIGO2, DAZAP2, PROZ, TBXT, NETO1, PANX3, LIN7B, CEACAM1, NELL1, AICDA, GMPR, FHL3, RHOBTB2, C1QTNF12, GPR50, LRRTM1, PPP3CA, RBFOX1,
MYO5A, TRAF5, IZUMO3, ZNF703, PLPP3, ASPHD2, EFNA3, ALG11, PLD3, MSRA, PCSK2, MYO5B, IL17RC, ZFPM1, CFAP57, NIPA1, HTR4, NRK, AFP, LAMC2, FN3K, HBEGF, SRF, STIM2, APBA1,
GNL1, OR51E2, FST, IGFBP4, CYP1A1, JCAD, GRPR, FAM20C, ACP3, SMARCD1, MAPKAPK3, UGT2B7, CCBE1, ANK1, GABRD, ACP1, ZBTB34, ADCY9, PRKCA, IGFBP5, ZNF706, BAP1, PGBD5, PLK5, CAMK1G,
PLXNA2, CDK2AP1, OSBPL8, ARR3, CYP46A1, SYNRG, WSB2, YPEL2, KCNA1, CDK5R2, OTULINL, PIF1, PRTG, CYP24A1, PAPPA, NR2F6, CD4, TTLL10, TAFA5, LRIG1, PRM3, PLXND1, DCP1B, TACC1, ITGAX,
FAM107A, GFOD1, ARHGAP10, PORCN, GNAT1, RIMS3, ADORA2A, SOX9, IGSF10, AQP9, TSLIG1, BPIFB1, PSD, CDK5RAP3, LBH, SIRT7, AJM1, PRKG2, LIMD2, CACNB3, RFC5, SPATA9, RIN1, PIRT, AOC3,
PROP1, OSM, NEDD9, SBK1, ADAM12, SAMD1, DPP3, BACE2, NCKAP1, EIF4EBP1, C11orf96, RILPL1, PENK, METRNL, HMGCR, FBXW5, UFSP1, CCM2, ADAMTS18, ZNF354A, TTC7A, SPATA2L, USF2, TMEM176A, GSTA3,
E2F4, NSG1, CALR3, RGS7BP, ORC1, TFEB, ZC3H12A, SKI, ALDOC, TTC19, SNX25, ATP1A1, TLN1, SEPTIN7, ST6GALNAC3, LONRF1, NPTX2, SMAD7, TNFRSF9, MBNL3, IPPK, TPRG1, ZFAND3, CHST1, LUZP2,
B3GNT1, PTAFR, KRT222, USP43, SCFD2, PIK3R2, NHSL2, GAMT, PLEC, KREMEN1, MMP24, TBX2, DOCK4, C11orf87, SERPINB1, F9, NTRK3, FAM124A, NPNT, TIMM44, INHBA, SEC14L2, SORCS2, PKIG, OTUD7A,
HVCN1, CBX6, AQP3, MRPL38, MYO5C, TMEFF1, FFAR2, FIG4, PDE1B, DLX3, MYOZ1, OSBP, TDRD1, PFN3, NUDT18, VRTN, KANK3, DCXR, CRAT, NGEF, SESN1, CPPED1, RIOX1, SLC37A4, ANGPTL8
